Viral_Delpuech02_14genes_Moderately/PoorlyDifferentiatedHCCs
Homo sapiens, GeneSigDB

Table 5 Genes specifically regulated in well or moderately/poorly differentiated HCCs* *Genes specifically modified (chi^2 test) in more than 30% of the comparisons. **Genes modulated in more than 50% of the comparisons.

Tissue: Viral
Study organism: Human
Platform: RT-PCR
Source paper: PMID 11973655, Table51

Genes (11):
DHODH, TGFBI, MTHFD1, AC002094.1, SOD1, HDGF, PLG, HLA-DQB1, CD70, HBA1, ITGA6
